Organism: Bos taurus
Source: Gene Ontology annotations
Aspect: biological process
Evidence codes: IBA biological aspect of ancestor; IEA electronic annotation

Genes annotated directly (3):
- MAOA (monoamine oxidase A): involved in, IBA
- MAOB (monoamine oxidase B): involved in, IBA
- HTR1A (5-hydroxytryptamine receptor 1A): involved in, IEA

Further genes annotated to more specific terms (4):
ALDH9A1, TPH1, TPH2, DDC

GO term: serotonin metabolic process
The chemical reactions and pathways involving serotonin (5-hydroxytryptamine), a monoamine neurotransmitter occurring in the peripheral and central nervous systems, also having hormonal properties.
Identifier: GO:0042428
Synonyms: serotonin metabolism
Parent terms: is a phenol-containing compound metabolic process; is a indole-containing compound metabolic process
Child terms with annotated genes: serotonin biosynthetic process (3); serotonin catabolic process (1)
